# Rimonabant

Organism: Homo sapiens
Source: DSigDB
Evidence: text mining of abstracts

Genes named with it (16):
- CNR1 (cannabinoid receptor 1): PMID 22020200, 21251031, 21869692, 21519986, 21558844, 23487769
- INS (insulin): PMID 20658443, 22268426, 24005231, 21447652, 20009090, 20385125
- POMC (proopiomelanocortin): PMID 20715483, 21074566, 22138163, 23327999, 23327999, 20236227
- DDR2 (discoidin domain receptor tyrosine kinase 2): PMID 20300069, 23922646, 23922646, 22386778, 23562616
- FAAH (fatty acid amide hydrolase): PMID 20336631, 20571484, 21042794, 22750843, 22860205, 21740924
- PNPLA3 (patatin like domain 3, 1-acylglycerol-3-phosphate O-acyltransferase): PMID 20658443, 22374758, 19926622, 22524969, 23918561, 22913213
- ACKR5 (atypical chemokine receptor 5): PMID 20885384, 20885384, 22913213, 21585349, 21585349, 20206138
- LEP (leptin): PMID 21371466, 22771813, 22778221, 24867141, 19926622, 21074566
- CNR2 (cannabinoid receptor 2): PMID 22424534, 23483200, 24175572, 21521420, 24591816, 22027819
- MTG1 (mitochondrial ribosome associated GTPase 1): PMID 21114999, 22093909, 20357755, 24508403, 22613132, 20849866
- PHETA1 (PH domain containing endocytic trafficking adaptor 1): PMID 21493725, 20609360, 20609360, 20609360, 20067470, 24126545
- TNF (tumor necrosis factor): PMID 20406631, 20381618, 22913213, 20399204, 20375198, 20206138
- WASF2 (WASP family member 2): PMID 22425597, 22776442, 23601084, 23902479, 21369753, 23297801
- VTRNA1-1 (vault RNA 1-1): PMID 20149873, 20598325, 21486787, 22358093, 23924692
- CETP (cholesteryl ester transfer protein): PMID 22626947, 22291936, 22291936, 21611179, 21611179
- ISCU (iron-sulfur cluster assembly enzyme): PMID 21600985, 22860205, 21057766, 24316201, 23412396, 21821098
